Organism: Mus musculus
Source: MSigDB 2026.2.Mm, Reactome pathways

Members (559):
Gosr2 Rhobtb3 Arfrp1 Golga1 Napg Klc4 Tbc1d20 Folr1 Arpc5 Gps1 Tbc1d7 Tmed7 Plin3 Vps53 Kif18b Usp6nl Ankrd28 Ocrl Tbc1d2 Tmem115 Tbc1d24 Lrp2 Gja5 Trf Agpat3
Syt8 Tbc1d16 Vps54 Rab3gap1 Vamp8 Tfrc Tpd52l1 Arfgap3 Pacsin3 Chrm2 Ap4s1 Trappc13 Rab5a Pafah1b2 Rinl Rab3gap2 Cog1 Alppl2 Gabarap Kif28 Kif21a Ap4b1 Snf8 Fzd4 Cops7a
Tjp1 Pacsin1 Ap1b1 Kif13b Arf1 Kif27 Mia2 Rab30 Dennd6a Ldlr Rab33a Gabarapl2 Clvs2 Dennd2b Stx17 Dnm2 Dab2 Dnajc6 Egfr Rabgef1 Clint1 Rab10 Ins1 Surf4 Arpc4
Arcn1 Slc18a3 Trappc12 Cltb Sbf2 Bicd1 Cnih1 Akt1 Vta1 Rab27a Arrb2 Copa Pum1 Dctn4 Dctn3 Tgoln1 Slc2a8 Sh3gl3 Arf6 Tuba1b Bloc1s3 Tbc1d8b Napb Avpr2 Pik3c2a
Tubb6 Rab5c Use1 Arf4 Rabgap1 Kif21b Sec31a Trappc4 Gapvd1 Kif12 Kifc2 Gjb6 Agtr1a Chmp3 Rint1 Arl1 Scarb2 Ubc Snx18 Rab21 Rab31 Rgp1 Stx16 Chm Rab12
Necap2 Agfg1 Kif1b Actr3 Trappc1 Vps37c Golga2 Rab8b Kif9 Dctn2 Ereg Tubb2b Cyth3 Gdi1 Cftr Copz1 Dynll1 Kif20a Grk2 Itsn1 Stx4a Dvl2 Cd4 Clvs1 Sh3gl2
Rabepk Copg2 Ubb Cope Kif19a Kifc1 M6pr Ston1 Grb2 Cd3g Sys1 Sec22a Uso1 Tubb2a Kif11 Mcfd2 Sptbn5 Trappc9 Dync1li2 Spta1 Ccz1 Rab7 Amph Kif16b Gcc1
Hip1r Cog8 Sort1 Txndc5 Vps37b Cops2 Cltc Sh3d19 Bin1 Cog4 Sptbn2 Sec22c Epn1 Kif6 F5 Vps4a Kif22 Golga4 Chmp5 Nedd8 Dennd1a Trappc11 Kif3c Gja10 Dennd1c
Gdi2 Cyth4 Ap4m1 Tbc1d10b Rin2 Rab3a Tgfa Synj2 Gorasp1 Pafah1b1 Rab9b Bet1l Tmed3 Copz2 Uba52rt Gja4 Dennd4a Dennd1b Kif20b Tuba1c Stx5a Pip5k1c Rab27b Mvb12b Actb
Rab6a Ulk1 Bnip1 Col7a1 Gja1 Sec24d Rab1a Snx5 Btc Cops5 Syt11 Ap1g2 Gjc2 Ldlrap1 Rab13 Ankrd27 Map1lc3b Vps51 Tuba3a Snx2 Fnbp1l Ap2m1 Dync1i2 Arrb1 App
Kdelr2 Gcc2 Ubqln1 Tacr1 Pacsin2 Trappc10 Sec24c Cops7b Kif2c Ins2 Klc3 Tsc1 Ap3b1 Copb1 Uba52 Lman1l Golgb1 Bet1 Rab33b Dtnbp1 Cpd Tmed9 Areg Arfgap1 Fnbp1
Tbc1d25 Tbc1d10a Avp Sec24b Trappc3 Arfip2 Tbc1d15 Tuba4a Syt1 Reps2 Cd59b Tubb4a Syt2 Madd Synj1 Chmp6 Ap1g1 Gjd2 Rab32 Ap1m1 Sec23a Rab18 Kdelr3 Cnih2 Tbc1d13
Hps4 Kif1a Fcho1 Dennd2c Stam2 Tmed10 Scoc Trip10 Kif26b Fth1 Ppp6c Bloc1s4 Tmf1 Ctsc Vps37d Dctn5 Syt9 Kif2b Dynll2 Kif5b Kif5a Rab36 Nsf Tbc1d10c Galnt2
Cog6 Tpd52 Lman1 Ap1s1 Ap3s1 Ywhae Tor1a Sec13 Dctn6 Epn2 Kif26a Cenpe Sec24a Rps27a Arpc3 Cd55 Tubb3 Grk3 Tsc2 D130043K22Rik Hspa8 Optn Dnase2a Ubap1 Rab39
F8 Gjc1 Tor1b Vamp4 Cnih3 Scfd1 Chmp4c Aak1 Arfgap2 Ank1 Il7r Gja8 Kif1c Sar1b Ppp6r1 Rab11b Preb Ftl2-ps Arpc2 Vamp3 Ap1s3 Gjb1 Sytl1 Rab9 Sptan1
Actr2 Acbd3 Clta Dennd5a Pla2g6 Kif3a Napa Dennd6b Dnm3 Eps15l1 Snap23 Rab5b Vps28 Cops4 Hps1 Pla2g4a Trappc6a Myo6 Ctsz Rab35 Dync1li1 Bloc1s1 Kif4 Rab14 Fcho2
Chmp2b Sptbn1 Ap2b1 Eps15 Cbl Dctn1 Dennd3 Cyth1 Akt2 Chmp4b Gbf1 Kif18a Dennd5b Arpc1a Arf3 Mon1a Sec31b Ap4e1 Rin1 Stam Als2 Ap1m2 Vps45 Tfg Bloc1s6
Cog5 Serpina1c Snap29 Trappc6b Stx6 Rab7b Picalm Racgap1 Rab1b Klc1 Als2cl Tubb1 Ykt6 Kifap3 Klc2 Chmp2a Chmp7 Dync1i1 Tuba1a Vti1a Cog2 Kifc5b Sec23ip Alpi Actr10
Copb2 Egf Adrb2 Igf2r Cd3d Sh3gl1 Dennd4b Kdelr1 Arf5 Sptbn4 Mon1b Apob Ap2a2 Gns Cops8 Hip1 Trappc2l Chml Stx18 Kif23 Galnt1 Ap1s2 Trappc5 Snapin Trappc2
Tuba3b Wnt5a Csnk1d Gjb2 Tuba8 Reps1 Src Vps36 Actr1a Sec16b Ap2s1 Gria1 Dnm1 Trip11 Ston2 Sh3kbp1 Dync1h1 Vps25 Dennd2d Rab43 Tubal3 Cog3 Lman2l Snap91 Sec16a
Rab11a Kif3b Sbf1 Tubb4b Lman2 Pafah1b3 Rab4a Ap2a1 Gjd4 Rab6b Tsg101 Trappc8 Nbas Rab3il1 Necap1 Hgs Vps37a Itsn2 Tbc1d17 Gjb4 Dennd4c Rin3 Tmed2 Gja3 Snx9
Rab38 Akp3 Cops6 Cops3 Ubqln2 Vps52 Ppp6r3 Hbegf Gosr1 Actg1 Dennd2a Zw10 Cog7 Epgn Rab39b Ric1 Gjb5 Mia3 Gjd3 Copg1 Mvb12a Kif15 Vps4b Vamp2 Rab3ip
Akt3 Gjb3 Tbc1d14 Sptb Rab8a Kif2a Bicd2 Yipf6 Gak

Set: REACTOME_MEMBRANE_TRAFFICKING
Membrane Trafficking
Exact source: R-MMU-199991
